GO term: histone H3K4 acetyltransferase activity
Species: Macaca mulatta
Database: Gene Ontology annotations
Description: Catalysis of the reaction: acetyl-CoA + histone H3 L-lysine (position 4) = CoA + histone H3 N6-acetyl-L-lysine (position 4).
Identifier: GO:0044016
Synonyms: histone acetylase activity (H3-K4 specific); histone acetyltransferase activity (H3-K4 specific); histone H3-K4 acetyltransferase activity; histone lysine N-acetyltransferase activity (H3-K4 specific)
Parent terms: is a histone H3 acetyltransferase activity
Aspect: molecular function
Evidence codes: IEA electronic annotation

Genes annotated directly (1):
- KAT7 (lysine acetyltransferase 7): enables, IEA
